Organism: Homo sapiens
Source: CellMarker 2.0
Tissue: Uterus
Condition: High-grade serous carcinoma of uterine adnexa

Marker genes (4):
- CLDN3 (claudin 3): experiment (PMID 32514162)
- E-CADH: experiment (PMID 32514162)
- EPCAM (epithelial cell adhesion molecule): experiment (PMID 32514162)
- OCLN (occludin): experiment (PMID 32514162)

Cell type: Epithelial cell, Uterus, High-grade serous carcinoma of uterine adnexa
Cell Ontology: CL:0000066
Papers: Low junctional adhesion molecule-A expression is associated with an epithelial to mesenchymal transition and poorer outcomes in high-grade serous carcinoma of uterine adnexa. Modern pathology : an official journal of the United States and Canadian Academy 2020 (PMID 32514162)
